positive regulation of astrocyte activation
Mus musculus, Gene Ontology annotations

Any process that increases the frequency, rate or extent of astrocyte activation.

Identifier: GO:0061890
Parent terms: is a positive regulation of astrocyte differentiation; is a positive regulation of cell activation; is a regulation of astrocyte activation; is a positive regulation of neuroinflammatory response
Regulates: positively regulates astrocyte activation
Aspect: biological process
Evidence codes: ISO sequence orthology

Genes annotated directly (3):
- Ttbk1 (tau tubulin kinase 1): acts upstream of, ISO
- Csf1r (colony stimulating factor 1 receptor): involved in, ISO
- Clec16a (C-type lectin domain family 16, member A): involved in, ISO
